CTR9 (Saccharomyces cerevisiae): relations recorded in curated interaction databases

CTR9 interacts with ADH1 (BioGRID) [PMID 20732871]; BMS1 (IntAct) [PMID 10684247]; CCR4 (BioGRID) [PMID 29158339]; CCT4 (IntAct) [PMID 19536198]; CCT8 (IntAct) [PMID 19536198]; CDC73 (IntAct/BioGRID) [PMID 10219085, 11805826, 12242279, 12667454, 14759368, 16429126 and 6 more]; CHD1 (IntAct/BioGRID) [PMID 16429126, 29019976]; GLE1 (IntAct) [PMID 10684247]; HAS1 (IntAct) [PMID 10684247]; IMD3 (IntAct) [PMID 16429126]; INO80 (BioGRID) [PMID 26798134]; KRR1 (IntAct) [PMID 10684247]; LEO1 (IntAct/BioGRID) [PMID 11805826, 11927560, 12242279, 12667454, 14759368, 16429126 and 3 more]; NAB2 (BioGRID) [PMID 19840948]; NDC1 (IntAct) [PMID 10684247]; NOC4 (IntAct) [PMID 10684247]; NOP14 (IntAct) [PMID 10684247]; NOP16 (IntAct) [PMID 10684247]; NSA2 (IntAct) [PMID 10684247]; NUP133 (IntAct) [PMID 10684247]; NUP188 (IntAct) [PMID 10684247]; NUP85 (IntAct) [PMID 10684247]; OLA1 (IntAct) [PMID 10684247]; PAF1 (IntAct/BioGRID) [PMID 10219085, 11805826, 11884586, 12242279, 12667454, 14759368 and 5 more]; PEX14 (IntAct/BioGRID) [PMID 18719252].
CTR9 interacts with PNO1 (IntAct) [PMID 10684247]; RTF1 (IntAct/BioGRID) [PMID 11805826, 11927560, 12242279, 12667454, 14759368, 16429126 and 5 more]; SEN1 (IntAct) [PMID 16554755, 18342605]; SNU13 (IntAct) [PMID 10684247]; SSA1 (IntAct) [PMID 19536198]; SSA2 (IntAct/BioGRID) [PMID 16429126, 19536198]; TAF1 (BioGRID) [PMID 22875988]; TAF10 (BioGRID) [PMID 12052880].
CTR9 is in a complex with CDC73 (IntAct) [PMID 14681455]; LEO1 (IntAct) [PMID 14681455]; PAF1 (IntAct) [PMID 14681455]; RTF1 (IntAct) [PMID 14681455].